Organism: Caenorhabditis elegans
Source: WormEnrichr library RNAi Phenotypes WormBase 2018
Set type: genes associated with a phenotype

Genes (120):
air-1, air-2, aspm-1, atad-3, bir-1, bub-1, C17G10.13, ccf-1, cdc-14, cdc-48.1, cdc-48.2, cdc-5L, cin-4, cnep-1, cogc-6, cpg-1, cpg-2, cpsf-2, cpsf-4, cyb-1, cyb-2.1, cyb-2.2, cyb-3, cye-1, cyk-1,
cyk-4, cyp-31A2, cyp-31A3, cyp-31A5, dao-5, dhc-1, dli-1, dut-1, eftu-2, eif-4A3, elk-2, F33D11.10, F56C11.5, fbxa-6, gfat-1, gfat-2, gna-2, gpr-1, gpr-2, hcp-4, him-10, hmg-3, hmg-4, K08E5.1, klp-15,
klp-16, klp-18, knl-2, knl-3, lem-2, lig-1, lin-5, lmn-1, lpin-1, M03D4.4, mbk-2, mcm-3, mcm-5, mcm-6, mcm-7, mei-1, mel-28, mesp-1, mig-22, ndc-80, nepr-1, npp-1, npr-30, nud-1, ostd-1,
pcn-1, plk-1, pold-1, pri-1, pri-2, ptr-2, puf-11, puf-3, puf-5, puf-6, puf-7, pygl-1, rab-11.1, rab-11.2, rab-5, ran-3, rfc-3, rfc-4, rga-3, rga-4, ribo-1, rpl-19, rps-7, rsa-1, ruvb-2,
sart-3, sas-5, sep-1, smc-4, spd-5, spt-16, sqv-2, sqv-5, sqv-6, sur-6, syf-1, syx-4, T24C4.5, tac-1, taf-5, tbg-1, top-2, zen-4, ZK1127.5, zyg-11

Gene set: multiple nuclei early emb WBPhenotype:0001143
